Relations of Homo sapiens INS in curated interaction databases, through Pathway Commons

INS interacts with A1CF (BioGRID) [PMID 32457219]; AAK1 (BioGRID) [PMID 32457219]; ABCB7 (BioGRID) [PMID 32457219]; ABCC8 (BioGRID) [PMID 32457219]; ABCD3 (BioGRID) [PMID 32457219]; ABCF1 (BioGRID) [PMID 32457219]; ABCF2 (BioGRID) [PMID 32457219]; ABHD12 (BioGRID) [PMID 32457219]; ABRAXAS2 (BioGRID) [PMID 32457219]; ACOT8 (BioGRID) [PMID 32457219]; ACOT9 (BioGRID) [PMID 32457219]; ADAM9 (BioGRID) [PMID 33961781]; ADAMTS2 (BioGRID) [PMID 33961781]; ADAMTSL4 (IntAct/BioGRID) [PMID 32296183]; ADRM1 (BioGRID) [PMID 32457219]; AGK (BioGRID) [PMID 32457219]; AGO2 (BioGRID) [PMID 32457219]; AGPAT2 (BioGRID) [PMID 32457219]; AIFM2 (BioGRID) [PMID 32457219]; ALDH6A1 (BioGRID) [PMID 32457219]; ALKBH5 (BioGRID) [PMID 32457219]; ANKHD1 (BioGRID) [PMID 32457219]; APOOL (BioGRID) [PMID 32457219]; APP (BioGRID) [PMID 21832049]; ARFGAP2 (BioGRID) [PMID 32457219].
INS interacts with ARFGAP3 (BioGRID) [PMID 32457219]; ARHGEF10L (BioGRID) [PMID 32457219]; ARL1 (BioGRID) [PMID 32457219]; ARL8A (BioGRID) [PMID 32457219]; ARVCF (BioGRID) [PMID 32457219]; ATE1 (BioGRID) [PMID 33961781]; ATP1A1 (BioGRID) [PMID 32457219]; ATP5F1C (BioGRID) [PMID 32457219]; ATP5MK (BioGRID) [PMID 32457219]; ATP5PO (BioGRID) [PMID 32457219]; ATP6V1D (BioGRID) [PMID 32457219]; BACE2 (IntAct) [PMID 26840340]; BOLA2 (BioGRID) [PMID 32457219]; BOLA2B (BioGRID) [PMID 32457219]; BPHL (BioGRID) [PMID 32457219]; BPNT1 (BioGRID) [PMID 32457219]; C15orf48 (BioGRID) [PMID 32457219]; C1QBP (BioGRID) [PMID 32457219]; C1orf116 (BioGRID) [PMID 32457219]; CAPZA2 (BioGRID) [PMID 32457219]; CARHSP1 (BioGRID) [PMID 32457219]; CCDC47 (BioGRID) [PMID 32457219]; CCN3 (BioGRID/HPRD) [PMID 10084601]; CDC42 (BioGRID) [PMID 32457219]; CDH1 (BioGRID) [PMID 32457219].
INS interacts with CDK5 (BioGRID) [PMID 32457219]; CDKN2AIP (BioGRID) [PMID 32457219]; CELA3A (BioGRID) [PMID 32457219]; CEMIP2 (BioGRID) [PMID 33961781]; CHD8 (BioGRID) [PMID 32457219]; CHMP5 (BioGRID) [PMID 32457219]; CHP1 (BioGRID) [PMID 32457219]; CHST10 (BioGRID) [PMID 33961781]; CIRBP (BioGRID) [PMID 32457219]; CLCN7 (BioGRID) [PMID 32457219]; CLK1 (IntAct) [PMID 26496610]; CLU (BioGRID) [PMID 32457219]; CMC1 (BioGRID) [PMID 32457219]; CNP (BioGRID) [PMID 32457219]; COBL (BioGRID) [PMID 32457219]; COL14A1 (BioGRID) [PMID 33961781]; COL6A1 (BioGRID) [PMID 33961781]; COMTD1 (BioGRID) [PMID 32457219]; COPB2 (BioGRID) [PMID 32457219]; COX6A1 (BioGRID) [PMID 32457219]; CPE (HPRD) [PMID 10966857]; CPNE1 (BioGRID) [PMID 32457219]; CPT1A (BioGRID) [PMID 32457219]; CRMP1 (BioGRID) [PMID 32457219]; CRTC2 (BioGRID) [PMID 32457219].
INS interacts with CRTC3 (BioGRID) [PMID 32457219]; CRYAB (BioGRID) [PMID 17487982]; CSNK1A1 (BioGRID) [PMID 32457219]; CSTB (BioGRID) [PMID 32457219]; CTSB (BioGRID/HPRD) [PMID 6351842, 32457219]; CTSC (BioGRID) [PMID 32457219]; CTSD (HPRD) [PMID 11779865]; CTSE (HPRD) [PMID 1959628]; CYC1 (BioGRID) [PMID 32457219]; CYP27A1 (BioGRID) [PMID 32457219]; CYP2U1 (BioGRID) [PMID 32457219]; CYSRT1 (IntAct/BioGRID) [PMID 32296183]; DCN (IntAct) [PMID 24389353]; DCTN4 (BioGRID) [PMID 32457219]; DDX23 (BioGRID) [PMID 32457219]; DDX5 (BioGRID) [PMID 32457219]; DEK (BioGRID) [PMID 32457219]; DGKZ (BioGRID) [PMID 32457219]; DHRS1 (BioGRID) [PMID 32457219]; DHRS7B (BioGRID) [PMID 32457219]; DHX30 (BioGRID) [PMID 32457219]; DMXL2 (BioGRID) [PMID 32457219]; DNAJA2 (BioGRID) [PMID 32457219]; DNAJB11 (BioGRID) [PMID 32457219]; DNAJB12 (BioGRID) [PMID 32457219].
INS interacts with DNAJC10 (BioGRID) [PMID 32457219]; DNAJC11 (BioGRID) [PMID 32457219]; DNAJC19 (BioGRID) [PMID 32457219]; DNAJC3 (BioGRID) [PMID 32457219]; DUOX2 (BioGRID) [PMID 32457219]; ECSIT (BioGRID) [PMID 32457219]; EDIL3 (BioGRID) [PMID 32457219]; EEF1A1 (BioGRID) [PMID 32457219]; EEFSEC (BioGRID) [PMID 32457219]; EHHADH (BioGRID) [PMID 32457219]; EIF2A (BioGRID) [PMID 32457219]; EIF2AK2 (BioGRID) [PMID 32457219]; EIF2B4 (BioGRID) [PMID 32457219]; EIF2S2 (BioGRID) [PMID 32457219]; EIF4B (BioGRID) [PMID 32457219]; EIF5 (BioGRID) [PMID 32457219]; ELAPOR1 (BioGRID) [PMID 32457219]; ELAVL1 (BioGRID) [PMID 32457219]; EML2 (BioGRID) [PMID 32457219]; ERAP1 (BioGRID) [PMID 33961781]; ERO1B (BioGRID) [PMID 32457219]; ERP44 (BioGRID) [PMID 32457219]; ETFB (BioGRID) [PMID 32457219]; EWSR1 (BioGRID) [PMID 32457219]; FADS2 (BioGRID) [PMID 32457219].
INS interacts with FAF2 (IntAct/BioGRID) [PMID 26496610, 32457219]; FAM120A (BioGRID) [PMID 32457219]; FARSA (BioGRID) [PMID 32457219]; FDXR (BioGRID) [PMID 32457219]; FGFR4 (BioGRID) [PMID 33961781]; FLNA (BioGRID) [PMID 32457219]; FLNB (BioGRID) [PMID 32457219]; FOXA2 (BioGRID) [PMID 32457219]; FOXP4 (BioGRID) [PMID 32457219]; G6PD (BioGRID) [PMID 32457219]; GANAB (BioGRID) [PMID 32457219]; GAS2 (BioGRID) [PMID 32457219]; GATB (BioGRID) [PMID 32457219]; GCG (IntAct/BioGRID) [PMID 24239544, 32457219]; GCK (HPRD) [PMID 12101177]; GDAP1 (BioGRID) [PMID 32457219]; GFPT1 (BioGRID) [PMID 32457219]; GGCX (BioGRID) [PMID 32457219]; GLRX (BioGRID) [PMID 32457219]; GMPPA (BioGRID) [PMID 32457219]; GNL1 (BioGRID) [PMID 32457219]; GPKOW (BioGRID) [PMID 32457219]; GRAMD4 (BioGRID) [PMID 32457219]; GRB10 (BioGRID) [PMID 32457219]; GTF2I (BioGRID) [PMID 32457219].
INS interacts with HADHB (BioGRID) [PMID 32457219]; HARS1 (BioGRID) [PMID 32457219]; HBS1L (BioGRID) [PMID 32457219]; HIBCH (BioGRID) [PMID 32457219]; HINT1 (BioGRID) [PMID 32457219]; HINT2 (BioGRID) [PMID 32457219]; HLA-C (BioGRID) [PMID 33961781]; HLA-DQA2 (HPRD) [PMID 11376336]; HLA-DQB1 (HPRD) [PMID 11376336]; HLA-DRA (IntAct) [PMID 26437244]; HMGB1 (BioGRID) [PMID 32457219]; HMGCL (BioGRID) [PMID 32457219]; HNRNPA0 (BioGRID) [PMID 32457219]; HNRNPA3 (BioGRID) [PMID 32457219]; HNRNPC (BioGRID) [PMID 32457219]; HNRNPD (BioGRID) [PMID 32457219]; HNRNPL (BioGRID) [PMID 32457219]; HNRNPLL (BioGRID) [PMID 32457219]; HNRNPU (BioGRID) [PMID 32457219]; HNRNPUL1 (BioGRID) [PMID 32457219]; HNRNPUL2 (BioGRID) [PMID 32457219]; HS6ST1 (BioGRID) [PMID 32457219]; HSD17B12 (BioGRID) [PMID 32457219]; HSP90B1 (BioGRID) [PMID 32457219]; HSPA1A (BioGRID) [PMID 29764935].
INS interacts with HSPA1B (BioGRID) [PMID 29764935]; HSPA5 (BioGRID) [PMID 32457219, 33961781]; HSPA7 (BioGRID) [PMID 29764935]; HSPA8 (BioGRID) [PMID 29764935, 32457219]; HSPA9 (BioGRID) [PMID 32457219]; HSPB1 (BioGRID) [PMID 10383393]; HUWE1 (BioGRID) [PMID 32457219]; IAPP (IntAct) [PMID 26840340]; IARS2 (BioGRID) [PMID 32457219]; ICMT (BioGRID) [PMID 32457219]; IDE (IntAct/DIP/BioGRID/HPRD) [PMID 11145591, 17051221, 29273204]; IDH2 (BioGRID) [PMID 32457219]; IDH3B (BioGRID) [PMID 32457219]; IGF1R (BIND/IntAct/HPRD) [PMID 1851182, 15604363, 26496610]; IGFBP7 (BioGRID/HPRD) [PMID 9388210]; INPP4A (BioGRID) [PMID 32457219]; INSR (IntAct/DIP/HPRD) [PMID 2550426, 11278498, 12446583, 23302862, 29512653]; IQGAP1 (BioGRID) [PMID 32457219]; IQGAP2 (BioGRID) [PMID 32457219]; KIF13B (BioGRID) [PMID 32457219]; KIF2A (BioGRID) [PMID 32457219]; KLC4 (BioGRID) [PMID 32457219]; KMT2A (BioGRID) [PMID 14607844]; KRT10 (BioGRID) [PMID 32457219]; KRT18 (BioGRID) [PMID 32457219].
INS interacts with KRTAP1-1 (IntAct/BioGRID) [PMID 32296183]; KRTAP1-3 (IntAct/BioGRID) [PMID 32296183]; LAD1 (BioGRID) [PMID 32457219]; LAMA5 (BioGRID) [PMID 33961781]; LARP1 (BioGRID) [PMID 32457219]; LARP4 (BioGRID) [PMID 32457219]; LARP4B (BioGRID) [PMID 32457219]; LDLRAP1 (BioGRID) [PMID 32457219]; LGALS3BP (BioGRID) [PMID 32457219]; LIG3 (BioGRID) [PMID 32457219]; LILRB1 (IntAct) [PMID 24018270]; LILRB2 (IntAct) [PMID 24018270]; LIMA1 (BioGRID) [PMID 32457219]; LINGO1 (BioGRID) [PMID 33961781]; LLGL2 (BioGRID) [PMID 32457219]; LMF2 (BioGRID) [PMID 32457219]; LMO7 (BioGRID) [PMID 32457219]; LOXL4 (BioGRID) [PMID 32457219]; LPGAT1 (BioGRID) [PMID 32457219]; LRP2 (HPRD) [PMID 9773776]; LRRC47 (BioGRID) [PMID 32457219]; LYRM4 (BioGRID) [PMID 32457219]; MAGED2 (BioGRID) [PMID 32457219]; MAOA (BioGRID) [PMID 32457219]; MAP2 (BioGRID) [PMID 32457219].
INS interacts with MAP2K7 (BioGRID) [PMID 32457219]; MAPK1 (BioGRID) [PMID 32457219]; MAPK6 (IntAct/BioGRID) [PMID 21900206]; MAPKAP1 (BioGRID) [PMID 32457219]; MAPKAPK2 (BioGRID) [PMID 32457219]; MAPRE2 (BioGRID) [PMID 32457219]; MARCKS (BioGRID) [PMID 32457219]; MAT2A (BioGRID) [PMID 32457219]; MEMO1 (BioGRID) [PMID 32457219]; MGAT2 (BioGRID) [PMID 32457219]; MIF (BioGRID) [PMID 32457219]; MINK1 (BioGRID) [PMID 32457219]; MMAA (BioGRID) [PMID 32457219]; MOGS (BioGRID) [PMID 32457219]; MPC2 (BioGRID) [PMID 32457219]; MPP7 (BioGRID) [PMID 32457219]; MRPL11 (BioGRID) [PMID 32457219]; MRPL14 (BioGRID) [PMID 32457219]; MRPL16 (BioGRID) [PMID 32457219]; MRPL33 (BioGRID) [PMID 32457219]; MRPL41 (BioGRID) [PMID 32457219]; MRPS11 (BioGRID) [PMID 32457219]; MRPS12 (BioGRID) [PMID 32457219]; MRPS34 (BioGRID) [PMID 32457219]; MRPS9 (BioGRID) [PMID 32457219].
INS interacts with MTCH1 (BioGRID) [PMID 32457219]; MTFMT (BioGRID) [PMID 32457219]; MTPAP (BioGRID) [PMID 32457219]; MYD88 (BioGRID) [PMID 32457219]; MYL6 (BioGRID) [PMID 32457219]; MYO18A (BioGRID) [PMID 32457219]; MYO1B (BioGRID) [PMID 32457219]; MYO1C (BioGRID) [PMID 32457219]; MYO1D (BioGRID) [PMID 32457219]; MYO6 (BioGRID) [PMID 32457219]; NBPF19 (BioGRID) [PMID 32296183]; NDUFA12 (BioGRID) [PMID 32457219]; NDUFA2 (BioGRID) [PMID 32457219]; NDUFA4 (BioGRID) [PMID 32457219]; NDUFA5 (BioGRID) [PMID 32457219]; NDUFA6 (BioGRID) [PMID 32457219]; NDUFA7 (BioGRID) [PMID 32457219]; NDUFA8 (BioGRID) [PMID 32457219]; NDUFA9 (BioGRID) [PMID 32457219]; NDUFB4 (BioGRID) [PMID 32457219]; NDUFS1 (BioGRID) [PMID 32457219]; NDUFS4 (BioGRID) [PMID 32457219]; NDUFS5 (BioGRID) [PMID 32457219]; NDUFS6 (BioGRID) [PMID 32457219]; NDUFS7 (BioGRID) [PMID 32457219].
INS interacts with NDUFV1 (BioGRID) [PMID 32457219]; NDUFV2 (BioGRID) [PMID 32457219]; NEK1 (BioGRID) [PMID 32457219]; NFS1 (BioGRID) [PMID 32457219]; NIPSNAP1 (BioGRID) [PMID 32457219]; NISCH (BioGRID) [PMID 32457219]; NKX6-1 (BioGRID) [PMID 32457219]; NLRX1 (BioGRID) [PMID 32457219]; NMNAT3 (BioGRID) [PMID 32457219]; NONO (BioGRID) [PMID 32457219]; NOP56 (BioGRID) [PMID 32457219]; NOSIP (BioGRID) [PMID 32457219]; NOTCH2NLA (BioGRID) [PMID 32296183]; NOTCH2NLC (IntAct) [PMID 32296183]; NPNT (BioGRID) [PMID 32457219]; NSDHL (BioGRID) [PMID 32457219]; NSFL1C (IntAct) [PMID 26496610]; NSUN2 (BioGRID) [PMID 32457219]; NTPCR (BioGRID) [PMID 32457219]; NUDC (BioGRID) [PMID 32457219]; NUDT2 (BioGRID) [PMID 32457219]; NUFIP2 (BioGRID) [PMID 32457219]; OLFM4 (BioGRID) [PMID 32457219]; OSGEP (BioGRID) [PMID 32457219]; P4HB (BioGRID) [PMID 32457219].
INS interacts with PABPN1 (BioGRID) [PMID 32457219]; PALM2AKAP2 (BioGRID) [PMID 32457219]; PALS2 (BioGRID) [PMID 32457219]; PAPSS1 (BioGRID) [PMID 32457219]; PAPSS2 (BioGRID) [PMID 32457219]; PARK7 (BioGRID) [PMID 32457219]; PARP12 (BioGRID) [PMID 32457219]; PCSK1 (BioGRID) [PMID 32457219]; PDHA1 (BioGRID) [PMID 32457219]; PDIA3 (IntAct) [PMID 26496610]; PDK3 (BioGRID) [PMID 32457219]; PDLIM5 (BioGRID) [PMID 32457219]; PFKM (BioGRID) [PMID 32457219]; PHPT1 (BioGRID) [PMID 32457219]; PIN1 (BioGRID) [PMID 32457219]; PISD (BioGRID) [PMID 32457219]; PKM (BioGRID) [PMID 32457219]; PKP3 (BioGRID) [PMID 32457219]; PLEKHA1 (BioGRID) [PMID 32457219]; PNO1 (BioGRID) [PMID 32457219]; PNPLA6 (BioGRID) [PMID 32457219]; POLR2B (BioGRID) [PMID 32457219]; PPIA (BioGRID) [PMID 32457219]; PPP1CB (BioGRID) [PMID 32457219]; PPP1R8 (BioGRID) [PMID 32457219].
INS interacts with PPP2R1A (BioGRID) [PMID 32457219]; PRDX1 (BioGRID) [PMID 32457219]; PRDX2 (BioGRID) [PMID 32457219]; PRDX4 (BioGRID) [PMID 32457219]; PRDX6 (BioGRID) [PMID 32457219]; PREB (BioGRID) [PMID 32457219]; PRKAA1 (BioGRID) [PMID 32457219]; PRORP (BioGRID) [PMID 32457219]; PRRC2A (BioGRID) [PMID 32457219]; PRSS12 (BioGRID) [PMID 33961781]; PSMD4 (BioGRID) [PMID 32457219]; PSPC1 (BioGRID) [PMID 32457219]; PTBP3 (BioGRID) [PMID 32457219]; PTEN (BioGRID) [PMID 11439092]; PTGES2 (BioGRID) [PMID 33961781]; PTPN1 (IntAct) [PMID 10751417]; PTRH2 (BioGRID) [PMID 32457219]; PUF60 (BioGRID) [PMID 32457219]; PXYLP1 (BioGRID) [PMID 33961781]; PYCR3 (BioGRID) [PMID 32457219]; QPCT (BioGRID) [PMID 32457219]; QSOX1 (BioGRID) [PMID 32457219]; RAB13 (BioGRID) [PMID 32457219]; RAB21 (BioGRID) [PMID 32457219]; RAB2B (BioGRID) [PMID 32457219].
INS interacts with RAB5A (BioGRID) [PMID 32457219]; RABL3 (BioGRID) [PMID 32457219]; RACK1 (BioGRID) [PMID 32457219]; RAN (BioGRID) [PMID 32457219]; RAVER1 (BioGRID) [PMID 32457219]; RB1 (BioGRID/HPRD) [PMID 7818556, 10938588]; RBM14 (BioGRID) [PMID 32457219]; RBM25 (BioGRID) [PMID 32457219]; RBM47 (BioGRID) [PMID 32457219]; RDH13 (BioGRID) [PMID 32457219]; RDH14 (BioGRID) [PMID 32457219]; RGS20 (IntAct/BioGRID) [PMID 25416956]; RHBDD2 (BioGRID) [PMID 32457219]; RHOG (BioGRID) [PMID 32457219]; ROMO1 (BioGRID) [PMID 32457219]; RPH3AL (BioGRID) [PMID 32457219]; RPL11 (BioGRID) [PMID 32457219]; RPL12 (BioGRID) [PMID 32457219]; RPL15 (BioGRID) [PMID 32457219]; RPL17 (BioGRID) [PMID 32457219]; RPL18A (BioGRID) [PMID 32457219]; RPL22 (BioGRID) [PMID 32457219]; RPL23 (BioGRID) [PMID 32457219]; RPL23A (BioGRID) [PMID 32457219]; RPL24 (BioGRID) [PMID 32457219].
INS interacts with RPL27 (BioGRID) [PMID 32457219]; RPL27A (BioGRID) [PMID 32457219]; RPL28 (BioGRID) [PMID 32457219]; RPL29 (BioGRID) [PMID 32457219]; RPL3 (BioGRID) [PMID 32457219]; RPL30 (BioGRID) [PMID 32457219]; RPL31 (BioGRID) [PMID 32457219]; RPL32 (BioGRID) [PMID 32457219]; RPL36 (BioGRID) [PMID 32457219]; RPL37A (BioGRID) [PMID 32457219]; RPL38 (BioGRID) [PMID 32457219]; RPL4 (BioGRID) [PMID 32457219]; RPL5 (BioGRID) [PMID 32457219]; RPL6 (BioGRID) [PMID 32457219]; RPL7 (BioGRID) [PMID 32457219]; RPL7A (BioGRID) [PMID 32457219]; RPL8 (BioGRID) [PMID 32457219]; RPL9 (BioGRID) [PMID 32457219]; RPL9P7 (BioGRID) [PMID 32457219]; RPL9P8 (BioGRID) [PMID 32457219]; RPLP1 (BioGRID) [PMID 32457219]; RPLP2 (BioGRID) [PMID 32457219]; RPS11 (BioGRID) [PMID 32457219]; RPS12 (BioGRID) [PMID 32457219]; RPS13 (BioGRID) [PMID 32457219].
INS interacts with RPS14 (BioGRID) [PMID 32457219]; RPS15 (BioGRID) [PMID 32457219]; RPS15A (BioGRID) [PMID 32457219]; RPS16 (BioGRID) [PMID 32457219]; RPS17 (BioGRID) [PMID 32457219]; RPS18 (BioGRID) [PMID 32457219]; RPS2 (BioGRID) [PMID 32457219]; RPS20 (BioGRID) [PMID 32457219]; RPS21 (BioGRID) [PMID 32457219]; RPS23 (BioGRID) [PMID 32457219]; RPS25 (BioGRID) [PMID 32457219]; RPS26 (BioGRID) [PMID 32457219]; RPS27 (BioGRID) [PMID 32457219]; RPS27A (BioGRID) [PMID 32457219]; RPS27L (BioGRID) [PMID 32457219]; RPS28 (BioGRID) [PMID 32457219]; RPS3 (BioGRID) [PMID 32457219]; RPS3A (BioGRID) [PMID 32457219]; RPS4X (BioGRID) [PMID 32457219]; RPS5 (BioGRID) [PMID 32457219]; RPS6KA1 (BioGRID) [PMID 32457219]; RPS7 (BioGRID) [PMID 32457219]; RPS8 (BioGRID) [PMID 32457219]; RPS9 (BioGRID) [PMID 32457219]; RPSA (BioGRID) [PMID 32457219].
INS interacts with RRAGA (BioGRID) [PMID 32457219]; SAMHD1 (BioGRID) [PMID 32457219]; SBDS (BioGRID) [PMID 32457219]; SCCPDH (BioGRID) [PMID 32457219]; SCG5 (BioGRID) [PMID 32457219]; SCYL1 (BioGRID) [PMID 32457219]; SDF2L1 (BioGRID) [PMID 32457219]; SDHA (BioGRID) [PMID 32457219]; SEC61B (BioGRID) [PMID 32457219]; SEH1L (BioGRID) [PMID 32457219]; SEMA3C (BioGRID) [PMID 33961781]; SERBP1 (BioGRID) [PMID 32457219]; SFPQ (BioGRID) [PMID 32457219]; SFXN1 (BioGRID) [PMID 32457219]; SFXN3 (BioGRID) [PMID 32457219]; SFXN5 (BioGRID) [PMID 32457219]; SGPL1 (BioGRID) [PMID 32457219]; SIK3 (BioGRID) [PMID 32457219]; SIRT5 (BioGRID) [PMID 32457219]; SKP1 (BioGRID) [PMID 32457219]; SLC25A1 (BioGRID) [PMID 32457219]; SLC25A20 (BioGRID) [PMID 32457219]; SLC25A22 (BioGRID) [PMID 32457219]; SLC25A24 (BioGRID) [PMID 32457219]; SLC25A3 (BioGRID) [PMID 32457219].
INS interacts with SLC25A4 (BioGRID) [PMID 32457219]; SLC27A1 (BioGRID) [PMID 32457219]; SLC27A4 (BioGRID) [PMID 32457219]; SLC30A9 (BioGRID) [PMID 32457219]; SLIRP (BioGRID) [PMID 32457219]; SMARCAL1 (BioGRID) [PMID 32457219]; SMC3 (BioGRID) [PMID 32457219]; SNU13 (BioGRID) [PMID 32457219]; SORD (BioGRID) [PMID 32457219]; SQOR (BioGRID) [PMID 32457219]; SRC (BioGRID) [PMID 32457219]; SRP14 (BioGRID) [PMID 32457219]; SRP9 (BioGRID) [PMID 32457219]; SRSF3 (BioGRID) [PMID 32457219]; ST3GAL6 (BioGRID) [PMID 33961781]; SULF1 (BioGRID) [PMID 33961781]; SULF2 (BioGRID) [PMID 33961781]; SYK (BioGRID) [PMID 32457219]; SYT7 (BioGRID) [PMID 32457219]; SYTL4 (HPRD) [PMID 10497219]; TACO1 (BioGRID) [PMID 32457219]; TAF6L (BioGRID) [PMID 32457219]; TAGLN2 (BioGRID) [PMID 32457219]; TAMM41 (BioGRID) [PMID 32457219]; TARDBP (BioGRID) [PMID 32457219].
INS interacts with TBC1D1 (IntAct) [PMID 24239544]; TCF4 (IntAct/BioGRID) [PMID 25416956]; TDRD7 (BioGRID) [PMID 32457219]; TECR (BioGRID) [PMID 32457219]; TFAM (BioGRID) [PMID 32457219]; THYN1 (BioGRID) [PMID 32457219]; TIMM29 (BioGRID) [PMID 32457219]; TJP2 (BioGRID) [PMID 32457219]; TMEM126A (BioGRID) [PMID 32457219]; TMEM177 (BioGRID) [PMID 32457219]; TMEM30A (BioGRID) [PMID 32457219]; TMEM33 (BioGRID) [PMID 32457219]; TNS1 (BioGRID) [PMID 32457219]; TNS3 (BioGRID) [PMID 32457219]; TOP1 (BioGRID) [PMID 32457219]; TOR1AIP1 (BioGRID) [PMID 32457219]; TP53RK (BioGRID) [PMID 32457219]; TPPP (BioGRID) [PMID 32457219]; TPRG1L (BioGRID) [PMID 32457219]; TRIM3 (BioGRID) [PMID 32457219]; TRMT1 (BioGRID) [PMID 32457219]; TRMT1L (BioGRID) [PMID 32457219]; TSR1 (BioGRID) [PMID 32457219]; TTR (BioGRID) [PMID 32457219]; TUBA4A (BioGRID) [PMID 32457219].
INS interacts with TUBA8 (BioGRID) [PMID 32457219]; TUFM (BioGRID) [PMID 32457219]; TUSC3 (BioGRID) [PMID 32457219]; TXN (BioGRID) [PMID 32457219]; TXNDC17 (BioGRID/HPRD) [PMID 14607844]; TXNDC5 (BioGRID) [PMID 32457219]; TXNL1 (BioGRID) [PMID 32457219]; UBA1 (BioGRID) [PMID 32457219]; UBA52 (BioGRID) [PMID 32457219]; UBB (BioGRID) [PMID 32457219]; UBC (BioGRID) [PMID 32457219]; UBE2O (IntAct) [PMID 26496610]; UBE3C (BioGRID) [PMID 32457219]; UBR1 (BioGRID) [PMID 33961781]; UBR2 (BioGRID) [PMID 33961781]; UBXN1 (BioGRID) [PMID 32457219]; UPF1 (BioGRID) [PMID 32457219]; UQCRH (BioGRID) [PMID 32457219]; UQCRQ (BioGRID) [PMID 32457219]; USP30 (BioGRID) [PMID 32457219]; VCP (BioGRID) [PMID 32457219]; VPS29 (BioGRID) [PMID 32457219]; VPS37A (BioGRID) [PMID 32457219]; VPS4A (BioGRID) [PMID 32457219]; VTA1 (BioGRID) [PMID 32457219].
INS interacts with WDR37 (BioGRID) [PMID 32457219]; WDR59 (BioGRID) [PMID 32457219]; WDR7 (BioGRID) [PMID 32457219]; WWOX (BioGRID) [PMID 32457219]; XRN2 (BioGRID) [PMID 32457219]; YBX1 (BioGRID) [PMID 32457219]; YWHAE (BioGRID) [PMID 32457219]; YWHAQ (BioGRID) [PMID 32457219]; YWHAZ (BioGRID) [PMID 32457219]; ZC3H15 (BioGRID) [PMID 32457219]; ZDHHC18 (BioGRID) [PMID 30658672]; ZDHHC23 (BioGRID) [PMID 30658672]; ZYX (BioGRID) [PMID 32457219].